GO term: inositol-1,4,5-trisphosphate 3-kinase activity
Species: Dictyostelium discoideum
Database: Gene Ontology annotations
Description: Catalysis of the reaction: 1D-myo-inositol 1,4,5-trisphosphate + ATP = 1D-myo-inositol 1,3,4,5-tetrakisphosphate + ADP + H+.
Identifier: GO:0008440
Parent terms: is a inositol trisphosphate kinase activity
Aspect: molecular function
Evidence codes: IBA biological aspect of ancestor

Genes annotated directly (2):
- DDB_G0271760 (hypothetical protein): enables, IBA
- DDB_G0281737 (hypothetical protein): enables, IBA
